# Influenza A virus (A/New York/392/2004(H3N2)) hemagglutinin (gene: HA)

Organism: Homo sapiens
Source: Enrichr library Virus-Host PPI P-HIPSTer 2020
Set type: human proteins that interact, or are predicted to interact, with a virus or viral protein
Resource: http://phipster.org/

Genes (74):
IGSF6, VSTM2B, IGSF8, BRCA1, KIR3DS1, YWHAB, ARRB2, SIRPA, FN1, LILRB2, CD4, JAM3, TPM4, B2M, CD101, JAML, MPZ, CD8A, VCAM1, MPZL1, PILRB, NPM1, PKM, Q6P2N6, MPZL3,
SIRPB1, YWHAZ, ILDR1, IGSF9, EP300, YWHAG, TREM2, LILRB1, BAG3, ICOS, YWHAQ, ARHGEF4, STAT1, ELAVL1, CD274, PIK3R1, GPA33, YWHAE, CD8B, TRGV3, HAPLN2, ATM, CD79B, SRC, GRB2,
YWHAH, TRBC2, IGSF3, SFN, CD244, STAT3, PILRA, NCAN, SCN2B, TIMD4, NPTN, MXRA8, HLA-DMA, CTLA4, APOA1, UBD, CD7, TTN, SIRPB2, APP, HAPLN1, VPREB3, CD200R1L, THY1
